Organism: Homo sapiens
Source: Harmonizome dataset PFOCR Pathway Figure Associations 2024
Set type: pathway
Association: protein-pathway associations extracted from figures in published literature
Measurement: association by literature curation

Genes (8):
AGRP, BDNF, CPE, CRH, NPY, POMC, PYY, TRH

Set: PMC3073855__F1
Childhood Obesity - 2010: Progress and Challenges (Pathway Figure Optical Character Recognition, )
Study: PMC3073855
Link: https://pfocr.wikipathways.org/figures/PMC3073855__F1.html
